KLF13 (KLF transcription factor 13)
Homo sapiens, ChEA3 tissue library, osteoblast

Content: genes co-expressed with the factor in samples of this tissue

Co-expressed genes (300):
SMAD7, INO80, ZCCHC14, FAM53B, ACVR1, AGAP1, SH3PXD2B, ATP8B2, ELFN1, GCC1, CXXC5, ZMIZ1, CAMKK2, RAPGEF2, CLCN4, SYNE3, EMP1, POGK, TBC1D14, ZFTA, PRDM4, UBN1, SMAD6, JAK1, RAB3IL1,
OTUD7A, TMEM43, KIRREL1, ZBTB14, VSTM4, PMP22, SLC15A4, PRDM2, FZD1, CIC, SLC1A5, CTBP2, MAP3K3, OLFML3, SEMA4C, TMEM250, KLF4, KDSR, COL6A3, MAFG, SLC25A43, GPR161, COL6A2, XYLT1, MON1B,
SNX9, SMARCA2, SKI, SCMH1, RHBDD1, PNMA1, LPIN2, TNPO3, SHISAL1, ARHGEF11, RARG, SPECC1L, KAT14, ZNF214, RNH1, IL18R1, CYTH3, DIP2C, TADA2B, FAM120A, KDM1B, ATG9A, PLBD1, DNAJC14, STAG1,
CHST3, MACO1, TMEM92, SLIT2, KIAA1614, HLCS, ZDHHC5, PCDHGC3, ANO8, ZNF521, NLRX1, AFF2, STK24, TRIB2, KAT6A, LURAP1L, MFHAS1, PXK, SIK3, DAB2IP, LRRC4, POU6F1, PTGDR, FKBP15, PHF2,
ZNF236, ATP9A, XKR8, TMEM185B, RCC1L, ABCC1, IL36R, KLF3, EYA2, RAB10, GOLIM4, FYRD1, JDP2, RASSF8, LAMC1, CENPBD2P, HGSNAT, RAPGEF1, ZBED1, FRMD8, ARHGAP21, USP51, DLG5, BAHCC1, PDGFRB,
PABPC5, PLPP3, GPAT4, IGSF8, DDI2, NAB2, TRPA1, PRRX1, SP1, CAMSAP2, GLIS3, SH3BP4, MAPK1, VPS26B, MADD, MYO9B, XPOT, PIWIL4, BICRAL, ZBTB34, PRX, LHFPL2, CALHM2, ANKRD11, ZFP69,
PCF11, MTDH, SNX19, PRDM10, PLXNA2, MED13L, PTPRG, UNC5B, CD276, ZXDA, ABCB6, SOX6, LNX1, PABIR1, ARHGEF6, ALX3, ESYT2, DIRAS1, ZXDC, CDC42BPA, VPS26C, EP300, JAK2, CTD-2666L21.1, BOC,
RNF216, SH3GL1P3, ZMYND11, MDFIC, ADAM12, GPCPD1, CAMK2D, PLXNA1, SOCS3, MRC2, ZFYVE9, PDZRN3, ARHGEF10L, RXRA, SPATA6, FGFRL1, ZNRF3, ARHGEF10, SGCD, RTL6, FZD8, TENT5A, GAREM1, DUSP18, SEC16B,
MSC, CLIP2, KLHL42, ZNF532, CDC42BPB, EFNB1, LRP1, CCDC149, RAB11FIP2, KIDINS220, MAP3K2, PSAP, BPGM, ANO6, MID1IP1, ELN, TBC1D5, BMPR1B, ATP11A, MMP14, WASHC5, UGDH, PLEKHM3, ITPRIPL2, ANKFY1,
DICER1, ZDHHC7, AKNA, ARHGAP35, ITGB5, CYB561, COL6A1, AHNAK, HSPG2, SRXN1, RHOBTB2, LRP3, S100P, CRTC3, CPNE8, C1QTNF6, HDAC4, ZNF75D, AXIN1, FAM110B, KIFAP3, BCL2, PPP1R26, PDE8A, HTRA1,
RP11-603B24.2, TMEM100, PPARA, ARL4C, NR2C2, NFATC1, TOR1AIP1, EPRS1, TMEM248, MUM1, CTDSP1, PTPN13, RNASEL, SNRK, COL1A2, LMTK2, PIKFYVE, CNPY4, NFIL3, HS6ST1, ZNF25, ARID1B, EGFR, CYB561D1, FBH1,
PPP1R3D, EML1, SNX29, SLC23A2, HTRA3, DSTYK, JARID2, KIF27, MSL2, DOK6, CTSD, SH3D19, ARHGAP32, KIF7, OS9, TMX4, ZNF592, PPP2R5A, SH3RF3, CLMP, LRRC37A16P, ST3GAL1, DGCR8, LARP1, MYO9A
